# presynaptic active zone membrane

Organism: Mus musculus
Source: Gene Ontology annotations
Aspect: cellular component
Evidence codes: IBA biological aspect of ancestor; IDA direct assay; IEA electronic annotation; IEP expression pattern; IMP mutant phenotype; ISO sequence orthology; TAS traceable author statement

The membrane portion of the presynaptic active zone; it is the site where docking and fusion of synaptic vesicles occurs for the release of neurotransmitters.

Genes annotated directly (36):
- Afdn (afadin, adherens junction formation factor): is active in, IDA (part of hippocampal mossy fiber to CA3 synapse) PMID:11827984
- Apba1 (amyloid beta precursor protein binding family A member 1): is active in, IDA (part of glutamatergic synapse; part of hippocampal formation) PMID:10971649
- Cacna1a (calcium channel, voltage-dependent, P/Q type, alpha 1A subunit): is active in, IDA (part of cerebellum) PMID:15090043; ISO
- Cacna1d (calcium channel, voltage-dependent, L type, alpha 1D subunit): is active in, IDA (part of cochlear hair cell ribbon synapse) PMID:16354915
- Cacna1h (calcium channel, voltage-dependent, T type, alpha 1H subunit): is active in, IDA (part of glutamatergic synapse; part of cerebral cortex) PMID:21358644
- Cacna2d1 (calcium channel, voltage-dependent, alpha2/delta subunit 1): is active in, IDA (part of GABA-ergic synapse; part of striatum) PMID:30683685; IMP (part of GABA-ergic synapse; part of striatum) PMID:30683685; ISO | located in, IEA
- Cacna2d2 (calcium channel, voltage-dependent, alpha 2/delta subunit 2): is active in, IDA (part of GABA-ergic synapse; part of hippocampal formation) PMID:30683685; IDA (part of GABA-ergic synapse; part of striatum) PMID:30683685; IMP (part of GABA-ergic synapse; part of hippocampal formation) PMID:30683685; IMP (part of GABA-ergic synapse; part of striatum) PMID:30683685 | located in, IEA
- Cacna2d3 (calcium channel, voltage-dependent, alpha2/delta subunit 3): is active in, IDA (part of GABA-ergic synapse; part of striatum) PMID:30683685; IMP (part of GABA-ergic synapse; part of striatum) PMID:30683685
- Celsr3 (cadherin, EGF LAG seven-pass G-type receptor 3): is active in, IDA (part of glutamatergic synapse; part of hippocampal formation) PMID:34407949
- Cntnap2 (contactin associated protein-like 2): is active in, IDA PMID:25707359
- Cplx3 (complexin 3): is active in, IDA (part of cerebral cortex) PMID:15911881; IDA (part of retina) PMID:15911881; IDA (part of hippocampal formation) PMID:15911881; IEP (part of cerebral cortex) PMID:15911881; 5 more
- Fzd3 (frizzled class receptor 3): is active in, IDA (part of glutamatergic synapse; part of hippocampal formation) PMID:34407949
- Gria2 (glutamate receptor, ionotropic, AMPA2 (alpha 2)): is active in, ISO | located in, ISO
- Grm4 (glutamate receptor, metabotropic 4): is active in, IDA (part of glutamatergic synapse; part of cerebellum) PMID:11906782; IDA (part of glutamatergic synapse; part of hippocampal formation) PMID:11906782; IDA (part of glutamatergic synapse; part of striatum) PMID:11906782; IDA (part of glutamatergic synapse; part of cerebellum) PMID:32494600; 1 more | located in, ISO
- Grm7 (glutamate receptor, metabotropic 7): is active in, ISO | located in, TAS PMID:12065412
- Hcn1 (hyperpolarization activated cyclic nucleotide gated potassium channel 1): is active in, IDA (part of neocortex) PMID:21358644
- Itga3 (integrin alpha 3): is active in, IDA (part of neuromuscular junction) PMID:28386022
- Kcnma1 (potassium large conductance calcium-activated channel, subfamily M, alpha member 1): is active in, ISO | located in, ISO
- Kctd12 (potassium channel tetramerisation domain containing 12): is active in, IDA PMID:33913808; IBA
- Kctd12b (potassium channel tetramerisation domain containing 12b): is active in, IDA PMID:33913808
- Kctd8 (potassium channel tetramerisation domain containing 8): is active in, IDA PMID:33913808; IBA
- Lpar2 (lysophosphatidic acid receptor 2): is active in, IDA (part of glutamatergic synapse; part of hippocampal formation) PMID:19766573
- Lrfn3 (leucine rich repeat and fibronectin type III domain containing 3): is active in, IBA; ISO; IEA
- Nectin1 (nectin cell adhesion molecule 1): is active in, IDA (part of hippocampal mossy fiber to CA3 synapse) PMID:11827984; IDA (part of hippocampal formation) PMID:11827984; IEP (part of hippocampal mossy fiber to CA3 synapse) PMID:11827984; IEP (part of hippocampal formation) PMID:11827984
- Nrg1 (neuregulin 1): is active in, IDA (part of mossy fiber rosette) PMID:10686589
- Nrxn1 (neurexin I): is active in, IDA (part of glutamatergic synapse; part of neocortex) PMID:17360903; IDA (part of glutamatergic synapse; part of hippocampal formation) PMID:17360903; IMP (part of glutamatergic synapse; part of neocortex) PMID:17360903; IMP (part of glutamatergic synapse; part of hippocampal formation) PMID:17360903; 1 more
- Nrxn3 (neurexin III): is active in, IDA (part of GABA-ergic synapse; part of hippocampal formation) PMID:35550065; IMP (part of GABA-ergic synapse; part of hippocampal formation) PMID:35550065; IBA
- Ntm (neurotrimin): is active in, IBA; ISO
- Ntng1 (netrin G1): is active in, IDA (part of Schaffer collateral - CA1 synapse) PMID:25411505 | located in, IEA
- Ntng2 (netrin G2): is active in, IDA (part of Schaffer collateral - CA1 synapse) PMID:25411505 | located in, IEA
- Otof (otoferlin): is active in, IBA | located in, IDA (part of cochlear inner hair cell) PMID:25609709
- Ryk (receptor-like tyrosine kinase): is active in, IDA (part of glutamatergic synapse; part of hippocampal formation) PMID:34407949
- Snap91 (synaptosomal-associated protein 91): located in, ISO
- Stx1b (syntaxin 1B): is active in, IDA (part of hippocampal formation) PMID:23821748; IMP (part of hippocampal formation) PMID:23821748; IBA
- Syt11 (synaptotagmin XI): is active in, ISO | located in, ISO
- Tenm3 (teneurin transmembrane protein 3): is active in, IDA (part of glutamatergic synapse; part of hippocampal formation) PMID:35484136

Genes annotated directly: is active in, ISO (21):
- Atp2b2 (ATPase, Ca++ transporting, plasma membrane 2)
- Gria1 (glutamate receptor, ionotropic, AMPA1 (alpha 1))
- Flot2 (flotillin 2)
- P2rx2 (purinergic receptor P2X, ligand-gated ion channel, 2)
- Gria3 (glutamate receptor, ionotropic, AMPA3 (alpha 3))
- Nptn (neuroplastin)
- Grin1 (glutamate receptor, ionotropic, NMDA1 (zeta 1))
- P2ry4 (pyrimidinergic receptor P2Y, G-protein coupled, 4)
- Gabra2 (gamma-aminobutyric acid type A receptor subunit alpha 2)
- Napb (N-ethylmaleimide sensitive fusion protein attachment protein beta)
- P2ry2 (purinergic receptor P2Y, G-protein coupled 2)
- Scn8a (sodium channel, voltage-gated, type VIII, alpha)
- Gabra3 (gamma-aminobutyric acid type A receptor subunit alpha 3)
- Gabrb2 (gamma-aminobutyric acid type A receptor subunit beta 2)
- Grin2b (glutamate receptor, ionotropic, NMDA2B (epsilon 2))
- Grm8 (glutamate receptor, metabotropic 8)
- Gria4 (glutamate receptor, ionotropic, AMPA4 (alpha 4))
- Grin3b (glutamate receptor, ionotropic, NMDA3B)
- Atp2b1 (ATPase, Ca++ transporting, plasma membrane 1)
- Canx (calnexin)
- Vdac1 (voltage-dependent anion channel 1)

Genes annotated directly: is active in, ISO; IEA (11):
- P2ry1 (purinergic receptor P2Y, G-protein coupled 1)
- Grin2d (glutamate receptor, ionotropic, NMDA2D (epsilon 4))
- Adra2a (adrenergic receptor, alpha 2a)
- Gpm6a (glycoprotein m6a)
- Stx1a (syntaxin 1A (brain))
- Atp2b4 (ATPase, Ca++ transporting, plasma membrane 4)
- Napa (N-ethylmaleimide sensitive fusion protein attachment protein alpha)
- P2rx1 (purinergic receptor P2X, ligand-gated ion channel, 1)
- Gabrb1 (gamma-aminobutyric acid type A receptor subunit beta 1)
- Kcnj8 (potassium inwardly-rectifying channel, subfamily J, member 8)
- Cdh10 (cadherin 10)

Genes annotated directly: is active in, IBA (5):
Kctd16, Nrxn2, Stx11, Stx19, Stx2

Further genes annotated to more specific terms (3):
Dgki Phb1 Rims1

Identifier: GO:0048787
Synonyms: active zone plasma membrane; active zone pre-synaptic plasma membrane; active zone presynaptic plasma membrane; pre-synaptic active zone membrane
Parent terms: is a synaptic membrane; part of presynaptic membrane; part of presynaptic active zone
Child terms with annotated genes: extrinsic component of presynaptic active zone membrane (3)
